Organism: Canis lupus familiaris
Source: Gene Ontology annotations
Aspect: biological process
Evidence codes: IEA electronic annotation

Genes annotated directly (2):
- ARRDC1 (arrestin domain containing 1): involved in, IEA
- ARRDC4 (arrestin domain containing 4): involved in, IEA

Further genes annotated to more specific terms (5):
- RAB27A (RAB27A, member RAS oncogene family)
- CD34 (CD34 molecule)
- ATP13A2 (ATPase cation transporting 13A2)
- COPS5 (COP9 signalosome subunit 5)
- RAB11A (RAB11A, member RAS oncogene family)

GO term: extracellular vesicle biogenesis
The assembly and secretion a set of components to form an extracellular vesicule, a membrane-bounded vesicle that is released into the extracellular region. Extracellular vesicles include exosomes, microvesicles and apoptotic bodies, based on the mechanism by which they are released from cells and differentiated based on their size and content.
Identifier: GO:0140112
Synonyms: extracellular vesicle assembly
Parent terms: is a cellular component biogenesis
Child terms with annotated genes: extracellular exosome biogenesis (5)
